adult enteroendocrine cell
Drosophila melanogaster, FlyBase phenotype annotations (phenotypic class, or the anatomical structure affected)

Diploid endocrine cell which is part of the adult midgut epithelium. There are approximately 1100 of these cells in an adult midgut (Chen et al., 2016). They develop from enteroendocrine precursor cells (Chen et al., 2018).

Identifier: FBbt:00047149
Synonyms: ee
Parent terms: is a enteroendocrine cell; is a adult midgut epithelial cell
Child terms with annotated genes: enteroendocrine cell of posterior adult midgut epithelium (2)

Genes whose perturbation gives this phenotype (8):
- Sox100B (Sox100B): Sox100B<del1> (decreased number, somatic clone) PMID:32460025
- CG32547 (uncharacterized protein): GulpR<f06408> (decreased number) PMID:41385596
- BubR1 (Bub1-related kinase): BubR1<K1204A> (decreased number) PMID:32579921; BubR1<D1326A> (decreased number) PMID:32579921
- ct (cut): ct<C145> (ectopic, somatic clone) PMID:29714689
- dsh (dishevelled): dsh<3> (ectopic, somatic clone) PMID:29714689
- PGRP-LC (Peptidoglycan recognition protein LC): PGRP-LC<ΔE> (decreased number) PMID:34107298
- kis (kismet): kis<10D26> (somatic clone) PMID:31112698
- Targ (Tarag): Targ<MB08536> (decreased number) PMID:34107298

Further genes annotated to more specific terms (2):
GATAe Sara
